microRNA set: Tsga10
Species: Mus musculus
Database: miEAA, miRTarBase mature

microRNAs (1):
- mmu-miR-350-3p
